# CHEMBL223197

Organism: Homo sapiens
Source: DSigDB
Evidence: Therapeutic Target Database

Inhibitor (5):
- CHRM1 (cholinergic receptor muscarinic 1)
- CHRM2 (cholinergic receptor muscarinic 2)
- CHRM3 (cholinergic receptor muscarinic 3)
- CHRM4 (cholinergic receptor muscarinic 4)
- CHRM5 (cholinergic receptor muscarinic 5)
